# Bryant-Li-Bhoj neurodevelopmental syndrome 1

Organism: Drosophila melanogaster
Source: Alliance of Genome Resources disease annotations
Evidence codes: IEA electronic annotation

A Bryant-Li-Bhoj neurodevelopmental syndrome that is characterized predominantly by moderate to severe global developmental delay with impaired intellectual development, poor or absent speech, and delayed motor milestones and that has material basis in heterozygous mutation in the H3F3A gene on chromosome 1q42.

Associated genes (2):
- His3.3A (Histone H3.3A): implicated via orthology, IEA based on H3-3A (Hsa)
- His3.3B (Histone H3.3B): implicated via orthology, IEA based on H3-3A (Hsa)

Identifier: DOID:0051011
Synonyms: BRYLIB1
Parent terms: is a Bryant-Li-Bhoj neurodevelopmental syndrome
